Organism: Sus scrofa
Source: Gene Ontology annotations
Aspect: biological process
Evidence codes: IEA electronic annotation

Genes annotated directly (2):
- NPC1 (NPC intracellular cholesterol transporter 1): involved in, IEA
- PPT1 (palmitoyl-protein thioesterase 1): involved in, IEA

Further genes annotated to more specific terms (13):
- NAXE (NAD(P)HX epimerase)
- PTPRC (protein tyrosine phosphatase receptor type C)
- FLOT1 (flotillin 1)
- RFTN1 (raftlin, lipid raft linker 1)
- FA2H (fatty acid 2-hydroxylase)
- CAV1 (caveolin 1)
- CAV2 (caveolin 2)
- CAV3 (caveolin 3)
- CLN3 (CLN3 lysosomal/endosomal transmembrane protein, battenin)
- IQGAP1 (IQ motif containing GTPase activating protein 1)
- LRCH4 (leucine rich repeats and calponin homology domain containing 4)
- EMP2 (epithelial membrane protein 2)
- PACSIN2 (protein kinase C and casein kinase substrate in neurons 2)

GO term: membrane raft organization
A process that is carried out at the cellular level which results in the assembly, arrangement of constituent parts, or disassembly of membrane rafts, small (10-200 nm), heterogeneous, highly dynamic, sterol- and sphingolipid-enriched membrane domains that compartmentalize cellular processes.
Identifier: GO:0031579
Synonyms: lipid raft organization; membrane raft organisation
Parent terms: is a membrane organization
Child terms with annotated genes: membrane raft assembly (9); membrane raft distribution (2); plasma membrane raft organization (9)
